MP_DELAYED_INTRAMEMBRANOUS_BONE_OSSIFICATION
Mus musculus, MSigDB 2026.2.Mm, Mammalian Phenotype Ontology

late onset of bone formation in bones that form without a cartilaginous intermediate including the cranium and clavicle

Exact source: MP:0003420

Members (28):
Alkbh1, Amer1, Arb2a, Asap1, Csgalnact1, Dlx5, Ehmt1, Fgf18, Fgfr2, Fgfrl1, Flnb, Foxn3, Fuz, Gja1, Ibsp, Kat6b, Lrp6, Mettl5, Nipbl, Pex2, Pkd1, Runx2, Sik3, Sp3, Stag1,
Suco, Thra, Tmem107
